Organism: Homo sapiens
Source: Harmonizome dataset ESCAPE Omics Signatures of Genes and Proteins for Stem Cells
Set type: PubMedID
Association: gene-PubMedID associations by PubMedID of publication reporting gene signature
Measurement: association by data aggregation

Genes (100):
AP1M1, AP5M1, ARL8B, ASCL1, ATG4C, ATG5, ATOH1, BHLHE40, BMP4, BMP7, BNIP3, CD83, CDKN1A, CNIH1, CSNK2A1, CYLD, DENND2A, DLGAP1, DMRT1, DNAJC19, DNMT3A, DPPA3, DPYSL4, DTNB, FOS,
FOXD3, FOXJ2, GATA2, GJB1, GPR101, GSC, GSX2, HOOK2, HOXB13, HOXB4, HOXB5, HOXB9, HOXC6, HOXC8, JARID2, JUNB, KANK1, KDM5B, KLF2, KLF4, KLF9, LEFTY1, LEFTY2, MFSD2A, MKRN1,
MSRA, MYCL, NANOG, NOTCH3, NRP2, NXNL2, OTX2, PAWR, PDGFRA, PGS1, PHC1, PLA2G1B, PPP1R12A, PRDM1, PXN, PYCR2, RABIF, RAD23B, RAD51C, RPN1, RPS6KA1, RRP1B, RYBP, S1PR3, SALL1,
SERPINA3, SIX1, SIX4, SLC2A3, SMARCAD1, SNAI1, SNCG, SOCS3, SOX18, SOX2, SP1, SP7, SRSF3, STAB2, TCEA2, TCF15, TEX14, TFAP2C, TGIF1, TMED10, TPT1, TRPM3, UBE2V1, ZIC3, ZMYM3

Gene set: ChIP_KLF5_18264089
Study: PMID:18264089
